Organism: Homo sapiens
Source: Gene Ontology annotations
Aspect: biological process
Evidence codes: IBA biological aspect of ancestor; IDA direct assay

Genes annotated directly (6):
- HMGA2 (high mobility group AT-hook 2): involved in, IDA PMID:17005673
- APOBEC3G (apolipoprotein B mRNA editing enzyme catalytic subunit 3G): involved in, IDA PMID:16571802; IDA PMID:17121840; IDA PMID:21835787; IDA PMID:25542899; 1 more
- APOBEC3F (apolipoprotein B mRNA editing enzyme catalytic subunit 3F): involved in, IDA PMID:17121840; IBA
- APOBEC3H (apolipoprotein B mRNA editing enzyme catalytic subunit 3H): involved in, IDA PMID:18779051; IDA PMID:21835787; IDA PMID:29290613; IBA
- INPP5K (inositol polyphosphate-5-phosphatase K): involved in, IDA PMID:18774950
- APOBEC3D (apolipoprotein B mRNA editing enzyme catalytic subunit 3D): involved in, IDA PMID:21835787; IBA

Genes annotated directly: involved in, IBA (4):
AICDA, APOBEC3A, APOBEC3B, APOBEC3C

GO term: negative regulation of single stranded viral RNA replication via double stranded DNA intermediate
Any process that stops, prevents, or reduces the frequency, rate or extent of single stranded viral RNA replication via double stranded DNA intermediate.
Identifier: GO:0045869
Synonyms: down regulation of retroviral genome replication; down-regulation of retroviral genome replication; downregulation of retroviral genome replication; negative regulation of retroviral genome replication
Parent terms: is a negative regulation of viral genome replication; is a regulation of single stranded viral RNA replication via double stranded DNA intermediate; is a negative regulation of RNA biosynthetic process
Regulates: negatively regulates single stranded viral RNA replication via double stranded DNA intermediate
